Organism: Homo sapiens
Source: ChEA3 tissue library, circulatory
Content: genes co-expressed with the factor in samples of this tissue

Co-expressed genes (300):
NOG, SLC4A1, MARCKSL1P2, DLX6, MIXL1, FKBP9P1, RP11-358L22.2, RPS3AP46, PCDHA5, GCM1, AC008686.1, LIN52, GBP1P1, TDRD12, PLD5, BTN3A2, RPS13P2, FKBP1C, SLC60A2P1, ARID3A, GJD2, RP11-354K4.1, RPL23AP87, SLC25A48, NKX3-1,
RP11-24B13.2, RHOXF2B, TTLL2, SULT1A1, PDZD7, RP11-154D6.2, SIX3, GRIN2A, UNGP1, FAM124A, ZNF688, PGBD5, POU2F3, CNOT9, CRB1, ADD2, UBTFL9, AC073055.2, SLITRK2, DNAJB5P1, DCD, RP11-15G8.1, LLNLF-187D8.1, RP5-928E24.4, APOOL,
HNF4A, CNDP1, SLITRK1, CTC-479C5.12, MIX23, BICDL2, EEF1A1P31, KB-1980E6.2, TBXA2R, SLC7A9, CELF5, RP13-93L13.2, RP11-492D6.3, ZNF280B, ABC13-47656900H15.1, FAM76A, DCAKD, TBX6, CTD-2369P2.10, AC006509.7, EIF5AP2, ADH6, RP1-296G17.3, CTSW, NEK8,
ZNF99, RP1-190J20.2, LYPD4, BAP1, PDGFA, ELAVL3, CTD-2521M24.4, TAT, PPM1N, CIROZ, HTATSF1P1, PRRT2, HMGN2P17, AC004386.4, NUTF2, AMER3, LRTM1, SCYL3, METTL2A, ANKRD36BP1, NR6A1, MYO3B, SLC17A8, RP11-209M4.1, RP11-113I24.1,
STK31, PAQR7, RP11-791G16.2, ZDHHC8BP, KCNG4, AC013474.4, GPR35, CCNB3P1, ARF6, GGT6, ABC7-42418200C9.1, CAPN12, ARHGEF26, MARCHF6, RP11-480I12.9, GRM3, Z97634.3, LRRC4C, RP11-451G4.2, WDR36, PLAG1, PPIL6, TTC22, TTC39C, SLC35F1,
PNPLA1, AICDA, CRIPT, SYT12, AC091493.1, IQCN, ARX, HMGN1P14, OR51E2, OR9Q1, RIPPLY3, GPR37L1, PCDHB1, RP11-617J18.1, FUT2BP, KLHL35, PAX6, CDHR4, FZD5, RP11-111F16.2, ANKS1B, CRIPTO3, VDAC1P8, C2orf68, BCL2L14,
KLK11, TBR1, WNT3, CNR2, RP11-365F18.3, EIF3EP2, HOMER2, RAD52, PEAK3, ZNF2, THRB, AC002429.5, SLC25A45, MTHFD2P1, OR7E162P, CHST5, TAPBP, CICP27, ADAM29, UBTFL11, SYT14, NMD3, OPRK1, RP11-629F19.1, RIC8B,
SENP7, IFNL3P1, LCMT2, LYPD5, TMED4, AFMID, DDX25, FAM110D, AC005176.2, CPB1, C10orf67, FFAR2, PCNX2, SLC3A1, LILRA5, KLHDC7A, KLLN, ITPRIPL1, CNEP1R1, ZNF114, AC013470.8, SOCS2, NUDT19, RAPGEF4, KCNJ16,
KAT7, CPEB1, PER2, KLHL34, CACNA1E, ASIC2, MS4A10, AARS1P1, ABC12-47043100G14.2, ABHD17AP7, AC003958.6, AC004062.2, AC004866.1, AC005040.3, AC005042.1, AC005176.1, AC005176.3, AC005178.1, AC005626.3, AC005741.2, AC005777.3, AC005794.1, AC006070.12, AC006133.7, AC006328.1,
AC006328.9, AC006335.10, AC006390.4, AC006499.9, AC007115.3, AC007322.1, AC007322.3, AC007322.5, AC007742.3, AC007967.2, AC007967.4, AC008622.1, AC008641.1, AC008984.7, AC009161.1, LINC03052, AC009237.6, AC009477.7, AC009480.4, AC009491.1, AC009892.2, AC009947.5, AC009969.1, AC010086.5, AC010141.1,
AC010141.6, AC010141.8, AC010154.2, AC010518.2, AC010518.3, AC011233.2, AC011380.1, AC012005.2, AC012075.1, AC012363.1, AC013410.2, AC013442.1, AC015818.6, AC016734.1, AC018696.4, AC018880.1, AC018902.1, AC019185.3, AC022210.1, AC023274.4, AC023274.6, AC024082.3, AC026449.1, AC027124.2, AC027124.3,
AC053503.2, AC055866.1, AC062016.3, AC063956.1, AC063956.2, AC068287.1, AC069499.1, AC073130.2, AC073464.6, AC078974.2, AC087499.8, AC087651.1, AC090955.5, AC091069.1, AC091304.1, AC092170.1, AC092601.1, AC092628.3, AC097463.2, AC097499.2, AC098784.1, AC103563.3, AC103563.6, AC104581.1, AC105009.1

Transcription factor: FOXD2 (forkhead box D2)
